GO term: sucrose catabolic process
Species: Candida albicans SC5314
Database: Gene Ontology annotations
Description: The chemical reactions and pathways resulting in the breakdown of sucrose, the disaccharide fructofuranosyl-glucopyranoside.
Identifier: GO:0005987
Synonyms: sucrose breakdown; sucrose catabolism; sucrose degradation
Parent terms: is a sucrose metabolic process; is a disaccharide catabolic process
Aspect: biological process
Evidence codes: IBA biological aspect of ancestor; IDA direct assay; IEP expression pattern

Genes annotated directly (2):
- CAALFM_C504940WA (uncharacterized protein): acts upstream of or within, IEP PMID:8489504 | involved in, IBA
- MAL2 (oligo-1,6-glucosidase IMA1): acts upstream of or within, IDA PMID:1974885 | involved in, IBA
